Organism: Mus musculus
Source: MSigDB 2026.2.Mm, GO biological process

Members (6):
- Ezh2 (enhancer of zeste 2 polycomb repressive complex 2 subunit)
- Ncaph (non-SMC condensin I complex, subunit H)
- Polb (polymerase (DNA directed), beta)
- Smc2 (structural maintenance of chromosomes 2)
- Smc4 (structural maintenance of chromosomes 4)
- Yy1 (YY1 transcription factor)

Gene list: GOBP_IMMUNOGLOBULIN_HEAVY_CHAIN_V_D_J_RECOMBINATION
immunoglobulin heavy chain V-D-J recombination
Exact source: GO:0071707
